GOBP_VASCULAR_ENDOTHELIAL_GROWTH_FACTOR_RECEPTOR_SIGNALING_PATHWAY
Mus musculus, MSigDB 2026.2.Mm, GO biological process

vascular endothelial growth factor receptor signaling pathway

Exact source: GO:0048010

Members (51):
- Ptpn1 (protein tyrosine phosphatase, non-receptor type 1)
- Nedd4 (neural precursor cell expressed, developmentally down-regulated 4)
- Clec14a (C-type lectin domain family 14, member a)
- Mt3 (metallothionein 3)
- Kdr (kinase insert domain protein receptor)
- Prkd2 (protein kinase D2)
- Vegfb (vascular endothelial growth factor B)
- Vegfc (vascular endothelial growth factor C)
- Foxc1 (forkhead box C1)
- Fgf9 (fibroblast growth factor 9)
- Bmp4 (bone morphogenetic protein 4)
- Hhex (hematopoietically expressed homeobox)
- Xbp1 (X-box binding protein 1)
- Prkd1 (protein kinase D1)
- Fgf10 (fibroblast growth factor 10)
- Prkcb (protein kinase C, beta)
- Hspb1 (heat shock protein family B (small) member 1)
- Vegfd (vascular endothelial growth factor D)
- Myof (myoferlin)
- Fzd4 (frizzled class receptor 4)
- Flt4 (FMS-like tyrosine kinase 4)
- Ptk2b (PTK2 protein tyrosine kinase 2 beta)
- Hif1an (hypoxia-inducible factor 1, alpha subunit inhibitor)
- Sulf1 (sulfatase 1)
- Cd59a (CD59a antigen)
- Angpt1 (angiopoietin 1)
- Tek (TEK receptor tyrosine kinase)
- Mapk14 (mitogen-activated protein kinase 14)
- Cadm4 (cell adhesion molecule 4)
- Tmem204 (transmembrane protein 204)
- Nrp1 (neuropilin 1)
- Pdcd6 (programmed cell death 6)
- Hif1a (hypoxia inducible factor 1, alpha subunit)
- Cnmd (chondromodulin)
- Dab2ip (disabled 2 interacting protein)
- Grb10 (growth factor receptor bound protein 10)
- Pgf (placental growth factor)
- Mapkapk2 (MAP kinase-activated protein kinase 2)
- Ccl2 (C-C motif chemokine ligand 2)
- Emilin1 (elastin microfibril interfacer 1)
- Fgf18 (fibroblast growth factor 18)
- Bcar1 (breast cancer anti-estrogen resistance 1)
- Mmrn2 (multimerin 2)
- Flt1 (FMS-like tyrosine kinase 1)
- Vegfa (vascular endothelial growth factor A)
- Epn2 (epsin 2)
- Foxc2 (forkhead box C2)
- Hgs (HGF-regulated tyrosine kinase substrate)
- Dll1 (delta like canonical Notch ligand 1)
- Robo1 (roundabout guidance receptor 1)
- Slc31a1 (solute carrier family 31, member 1)
